Organism: Mus musculus
Source: MSigDB 2026.2.Mm, GO biological process

Members (54):
- P2rx2 (purinergic receptor P2X, ligand-gated ion channel, 2)
- Cacna1a (calcium channel, voltage-dependent, P/Q type, alpha 1A subunit)
- Col6a1 (collagen, type VI, alpha 1)
- Lpar5 (lysophosphatidic acid receptor 5)
- Htr7 (5-hydroxytryptamine (serotonin) receptor 7)
- Grik1 (glutamate receptor, ionotropic, kainate 1)
- Thbs1 (thrombospondin 1)
- Ntrk1 (neurotrophic tyrosine kinase, receptor, type 1)
- Prkcg (protein kinase C, gamma)
- Aqp9 (aquaporin 9)
- Capn2 (calpain 2)
- P2rx4 (purinergic receptor P2X, ligand-gated ion channel 4)
- Cntnap2 (contactin associated protein-like 2)
- Kcnip3 (Kv channel interacting protein 3, calsenilin)
- Calca (calcitonin/calcitonin-related polypeptide, alpha)
- Tacr1 (tachykinin receptor 1)
- Gpr39 (G protein-coupled receptor 39)
- Slc45a4 (solute carrier family 45, member 4)
- Akt1 (Akt serine/threonine kinase 1)
- Slco1b2 (solute carrier organic anion transporter family, member 1b2)
- Atat1 (alpha tubulin acetyltransferase 1)
- Ret (ret proto-oncogene)
- Adam11 (a disintegrin and metallopeptidase domain 11)
- Vwa1 (von Willebrand factor A domain containing 1)
- Scn11a (sodium channel, voltage-gated, type XI, alpha)
- Comt (catechol-O-methyltransferase)
- Pirt (phosphoinositide-interacting regulator of transient receptor potential channels)
- Runx1 (runt related transcription factor 1)
- Trpa1 (transient receptor potential cation channel, subfamily A, member 1)
- Tmem45b (transmembrane protein 45b)
- Ucn (urocortin)
- Mtor (mechanistic target of rapamycin kinase)
- P2rx3 (purinergic receptor P2X, ligand-gated ion channel, 3)
- Git2 (GIT ArfGAP 2)
- Slc6a2 (solute carrier family 6 (neurotransmitter transporter, noradrenalin), member 2)
- Ednrb (endothelin receptor type B)
- Scn9a (sodium channel, voltage-gated, type IX, alpha)
- Dbh (dopamine beta hydroxylase)
- Nmur2 (neuromedin U receptor 2)
- Cacna1e (calcium channel, voltage-dependent, R type, alpha 1E subunit)
- Scn3a (sodium channel, voltage-gated, type III, alpha)
- Crh (corticotropin releasing hormone)
- Reln (reelin)
- Gch1 (GTP cyclohydrolase 1)
- Scn10a (sodium channel, voltage-gated, type X, alpha)
- Thbs4 (thrombospondin 4)
- Tac1 (tachykinin 1)
- Tspo (translocator protein)
- Osm (oncostatin M)
- Grin2b (glutamate receptor, ionotropic, NMDA2B (epsilon 2))
- Cacna1b (calcium channel, voltage-dependent, N type, alpha 1B subunit)
- Trpv1 (transient receptor potential cation channel, subfamily V, member 1)
- Mrgprb2 (MAS-related GPR, member B2)
- Crhr1 (corticotropin releasing hormone receptor 1)

Set: GOBP_RESPONSE_TO_PAIN
response to pain
Exact source: GO:0048265
